GO term: organelle subcompartment
Species: Bos taurus
Database: Gene Ontology annotations
Description: A compartment that consists of a lumen and an enclosing membrane, and is part of an organelle.
Identifier: GO:0031984
Synonyms: suborganelle compartment
Parent terms: is a cellular anatomical structure; part of membrane-bounded organelle; part of intracellular organelle
Child terms with annotated genes: Golgi apparatus subcompartment (242); endoplasmic reticulum subcompartment (872)
Aspect: cellular component
Further genes annotated only to more specific terms: 1085
Evidence codes: IEA electronic annotation

Genes annotated directly (2):
- PLD1 (phospholipase D1): located in, IEA
- LPCAT2 (lysophosphatidylcholine acyltransferase 2): located in, IEA
